Organism: Macaca mulatta
Source: Gene Ontology annotations
Aspect: cellular component
Evidence codes: IEA electronic annotation

Genes annotated directly: located in, IEA (5):
CPSF6, DHX9, SMARCA4, TRIM24, NUFIP1

GO term: perichromatin fibrils
Structures of variable diameter visible in the nucleoplasm by electron microscopy, mainly observed near the border of condensed chromatin. The fibrils are enriched in RNA, and are believed to be sites of pre-mRNA splicing and polyadenylylation representing the in situ form of nascent transcripts.
Identifier: GO:0005726
Parent terms: is a cellular anatomical structure; part of nuclear chromosome; part of chromatin
